Relations of Homo sapiens APOLD1 in curated interaction databases, through Pathway Commons

APOLD1 interacts with CDC25A (BioGRID) [PMID 27432908]; CDC25C (BioGRID) [PMID 27432908]; FN1 (BioGRID) [PMID 19738201]; MTMR7 (BioGRID) [PMID 27432908]; TRIM25 (BioGRID) [PMID 29117863]; YTHDC1 (BioGRID) [PMID 34048709].